Structure: embryonic posterior midline glial cell
Species: Drosophila melanogaster
Database: Alliance of Genome Resources curated wild-type expression
Description: Embryonic midline glial cell found in a posterior position in the neuromere (Wheeler et al., 2006). Four of these cells are generated in the embryo, but they all die by apoptosis before they can become mature glia in the larva (Dong and Jacobs, 1997; Wheeler et al., 2006).
Identifier: FBbt:00110178
Synonyms: MGP; PMG; posterior MG
Parent terms: is a CNS glial cell; is a midline glial cell; is a embryonic glial cell; is a somatic cell of midline primordium; part of embryonic ventral nerve cord; part of midline glial primordium

Genes expressed here (23):
- vvl (ventral veins lacking): (embryonic stage 11, RNA in situ) PMID:16631157; (embryonic stage 13, RNA in situ) PMID:16631157
- zld (zelda): (embryonic stage 12, RNA in situ) PMID:22537497; (embryonic stage 11, RNA in situ) PMID:22537497; 5 more
- sim (single-minded): (embryonic stage 13, immunohistochemistry) PMID:16631157
- jing (jing): (embryonic stage 14, in situ reporter) PMID:21061019
- wrapper (wrapper): (embryonic stage 12, RNA in situ) PMID:21350018; (embryonic stage 13, RNA in situ) PMID:16631157; 1 more
- D (Dichaete): (embryonic stage 13, RNA in situ) PMID:16631157
- en (engrailed): (embryonic stage 12, RNA in situ) PMID:21350018; (embryonic stage 11, immunohistochemistry) PMID:16631157; 1 more
- sc (scute): (embryonic stage 10, immunohistochemistry) PMID:21558367; (embryonic stage 11, immunohistochemistry) PMID:21558367
- sna (snail): (embryonic stage 11, RNA in situ) PMID:16631157; (embryonic stage 13, RNA in situ) PMID:16631157
- cas (castor): (embryonic stage 11, immunohistochemistry) PMID:16631157
- CG31145 (uncharacterized protein): (embryonic stage 13, RNA in situ) PMID:16631157
- NT1 (Neurotrophin 1): (embryonic stage 13, RNA in situ) PMID:16631157; (embryonic stage 11, RNA in situ) PMID:16631157
- mas (masquerade): (embryonic stage 12, RNA in situ) PMID:21350018
- l(1)sc (lethal of scute): (embryonic stage 12, RNA in situ) PMID:21350018; (embryonic stage 10, immunohistochemistry) PMID:21558367; 2 more
- Cad74A (Cadherin 74A): (embryonic stage 11, RNA in situ) PMID:16631157; (embryonic stage 13, RNA in situ) PMID:16631157
- wor (worniu): (embryonic stage 12, RNA in situ) PMID:21558367
- rho (rhomboid): (embryonic stage 16, RNA in situ) PMID:15501232; (embryonic stage 15, RNA in situ) PMID:15501232; 2 more
- Cpr78Cb (Cuticular protein 78Cb): (embryonic stage 15, RNA in situ) PMID:15501232; (embryonic stage 13, RNA in situ) PMID:15501232; 2 more
- aos (argos): (embryonic stage 11, RNA in situ) PMID:16631157; (embryonic stage 13, RNA in situ) PMID:16631157
- CG15236 (uncharacterized protein): (embryonic stage 16, RNA in situ) PMID:15501232; (embryonic stage 15, RNA in situ) PMID:15501232; 2 more
- scb (scab): (embryonic stage 13, RNA in situ) PMID:15501232; (embryonic stage 14, RNA in situ) PMID:15501232; 2 more
- lov (jim lovell): (embryonic stage 11, RNA in situ) PMID:16631157
- SoxN (SoxNeuro): (embryonic stage 11, RNA in situ) PMID:16631157; (embryonic stage 13, RNA in situ) PMID:16631157
